Organism: Homo sapiens
Source: Harmonizome dataset DisGeNET Gene-Disease Associations
Set type: disease
Association: gene-disease associations curated from genetic association studies
Measurement: genetic association by data aggregation from genome-wide association and other genetic association studies

Genes (623):
TGM4, GSTM1, MAEA, SELENBP1, TLR9, DKC1, RELA, CTLA4, HMGB1, CDK9, NFE2L2, INPP5D, BCL2, PIK3CD, SETMAR, FGF7, DDX53, FOSB, SLC52A2, MEFV, TBX21, CD36, CHGA, HLA-DRB1, MAPK14,
DLX5, DNMT1, COX8A, PF4, CCL5, GPR141, LPO, GCHFR, AGER, S100A9, IL17A, TINF2, XIAP, MAPK1, TLR1, SERPINE1, NLRP6, SLIT3, CD1A, GGT1, SLC33A1, VEGFA, COL5A1, ANXA1, ANP32B,
COL25A1, AZU1, ITGAL, P2RX3, CCRL2, IL22RA2, MFSD1, MMP10, DSC1, NRP1, DDX39B, TWIST1, CCR6, IL1R1, TCIRG1, CXCR4, AGT, LEPROT, ADM, NPY, TNF, CMKLR1, TREM2, NCR1, MYD88,
SERPINF2, ELANE, CRK, SH3BP2, PLEK, IL19, IL21, IL24, CD74, ASPN, PTPN2, ESR1, USB1, BSG, F2RL1, RCN1, SYT1, PTH, NOTCH2, NR1I2, PTGES2, EPHA3, CD200R1, NOD1, LMLN,
CXCL8, CLDN1, DHX40, PTGS2, RTL1, FGF2, PTX3, CTSK, AHSA1, SERPINB2, IL2RA, TP53, GADD45B, CAMP, COL3A1, GPT, RNASE3, CXCL5, HGF, NPM1, ANPEP, MPO, TLR3, PCNA, LTF,
TIMP3, ITGAE, PADI4, FOLR1, HAX1, TCF7L2, VAV1, MFAP1, SLC50A1, KDR, CEACAM5, FCN2, DEFB4B, WNT5A, DMP1, ACP5, TNFSF12-TNFSF13, NCR2, SOD2, SELE, SOCS1, CCL3, DEFB1, NME8, AKT1,
SELP, PI3, DMD, CD200, ST8SIA4, CD44, CFTR, NUP62, TLR7, BIRC3, S1PR1, NTRK1, MBL2, FN1, CTSG, CCL2, GEM, IL12A, RASA1, AGTR1, PRDX1, CYP2E1, CXCL1, SET, PPARA,
PIK3CA, HEY1, PPIA, TNFSF13, CXCR3, DEFB103A, SP1, RTEL1, IRF5, KCNQ5, YOD1, CHPT1, SIRT1, BACH2, GIPR, APOB, GTF2H5, VEGFC, JMJD6, MSX2, KLRB1, SDC3, RPS19, GORAB, FCGR2A,
CISH, TNFRSF11B, RIPK3, REN, APEX1, HSPB2, CYP1A1, GTF2H1, CAV1, SLC2A4, CBS, KRT19, MNAT1, CDKN2B, IL34, HDC, GCFC2, NFYA, RUNX2, OLFM1, IL1A, CASP9, JAK1, EGF, GAD1,
ADGRE1, WRAP53, OCRL, DEFA1, MIXL1, MT-CO2, CTSC, FASTK, IFNG, CRP, ERCC2, DCTN4, GLP1R, STAT2, NAMPT, JCHAIN, IL17C, VAMP3, IL5, S100B, UCN3, CALCA, P2RY1, CCR4, GRAP2,
ZBTB18, MIF, MTG1, FBN1, FOXO1, GCG, HNRNPL, MMP3, ATF4, LEPR, ADA, PTHLH, HAVCR1, BIRC5, IL23A, IFNB1, TREM1, IL1R2, IL17F, FERMT1, CCL25, DGKA, DEFB103B, DEFB104B, DHDDS,
TIMELESS, MRLN, ELAVL1, CD40LG, MLKL, ATN1, TIMP4, S100A2, IBSP, MET, NFATC1, LAD1, CD14, NES, GSTT1, ITGB6, TNC, LDLR, PTGES, ALB, APOH, ITGB2, IL18, P2RX6, TNFSF12,
C1QA, LBP, TLR2, DEFA4, GPX1, MFGE8, TENM2, MYOM2, ZNF410, IL32, POSTN, HSPA14, P2RX7, IL17RA, NTN1, RARRES2, S100A4, P2RX5, C1R, RGS6, IGF1, EPO, ACE2, IL6ST, CCHCR1,
CD40, PDLIM7, TGFB1, IL6R, EPHB2, MMP12, ADIPOQ, ENO1, HPSE, ECE1, SELL, BGLAP, DKK1, ITGAM, NR1H4, P2RY2, DDX39A, IL6, IL22, ABCC11, QPCT, VIP, TNFRSF11A, TRAP, PARN,
F2R, MUC4, WDHD1, TFRC, SPG7, APOE, IL2, DEFB4A, SFRP5, PANK3, BMP1, PTGES3, HSPA4L, DEFA1B, CD28, LILRB1, CAT, TFEB, MME, IL18R1, PIN1, MMP13, HPGDS, FOS, SETD2,
GABPA, PIK3CG, SRP54, KHDRBS1, ADRB2, CYP1B1, P2RX2, MMP2, BMP2, TUG1, HSPD1, IL37, CD274, TLR8, GORASP1, GIP, ABCC8, CSF1, IL4R, CD1D, IL12B, PPP1R1A, TYRO3, CAMTA1, MMP9,
TRAF6, GC, NGF, TERT, APAF1, VDR, CASP1, SLC7A9, APRT, TCF12, MMP8, SMAD6, BMP4, RNF19A, FCGR3B, ADRB1, TNFSF13B, SHBG, AR, PTPRA, PTK2B, NOD2, CLU, CXCL12, TIMP2,
MSMB, DECR1, PROM1, DSG1, LOC105375355, ELN, CEACAM7, IL23R, DEFB104A, CD69, FGF3, CD68, TH, IFNL3, CD38, IFNL1, SLAMF7, YAP1, SFXN1, MST1, PADI2, TMPRSS13, THBS1, GATA3, PLTP,
EDIL3, ROS1, ODAM, NHP2, NT5E, VAMP8, EHMT1, ATM, PARK7, IL33, FOXP3, NLRC5, CCR1, STAT1, ARHGEF5, SYK, GFI1, CD27, HSPB3, NLRP3, IL16, LRPPRC, RBP4, ENO3, S100A8,
FGB, LOC101929726, RCAN1, CSF1R, FAM20C, CEACAM1, MMP7, SLC2A1, NLRP10, PPARG, DLD, CTC1, VCAM1, ALPP, NOS3, ZNF513, GRN, PRDM1, PRDX2, HDAC3, NFKB1, NOP10, MRGPRX2, PLAU, BFAR,
IRF4, P2RX4, MT1A, LTA, SQSTM1, PROS1, HBB, C3, GH1, CDKN2A, LEP, FAM20A, HAP1, CSF3, BHLHE40, WNK1, CD163, ADAMTS7, TPM3, PGF, TOB2, SOST, FCGR3A, SSTR2, PRTN3,
SULT1A1, S100A1, AQP3, DCSTAMP, NFKBIL1, CDCA5, CALR, PIK3CB, CRACR2A, TAC1, DNER, ETS1, DRAM1, PNP, CRYGD, TLR4, IL12RB2, PON1, CRISP3, CASP3, EBI3, NEK7, HSPB1, OPRM1, CCR5,
IL31, IL4, ALDH2, IGFBP5, ICAM1, GLT6D1, BEST1, CXCL2, ISG20, TIMP1, THNSL2, CDK5R1, CTNNB1, SLC52A1, IL13, AP3B1, NOS2, TLL1, MMP1, MAP1LC3B, HMOX1, SIGLEC5, SOCS6, IFNGR1, SPIB,
POLDIP2, CXCR2, RECK, HIF1A, SOCS3, JAG1, CD81, FABP4, FFAR1, AIMP2, HPX, NKAIN2, IL10, C5, APP, DDOST, PLPPR4, HLA-B, FPR1, IL1RN, GHRHR, PLG, C1S, IL11, PCSK9,
ADAM17, OSM, SLC35C1, MCM3AP, FCGR2B, DSC3, IL1B, CTSS, NLRC4, P2RX1, TNFSF11, AHR, ANGPTL2, RAC2, LRBA, RXRA, LYST, KRT13, SST, KIR3DL1, CASP8, CSF3R, ZGLP1

Set: Periodontitis
Inflammation and loss of connective tissues supporting or surrounding the teeth. This may involve any part of the PERIODONTIUM. Periodontitis is currently classified by disease progression (CHRONIC PERIODONTITIS; AGGRESSIVE PERIODONTITIS) instead of age of onset. (From 1999 International Workshop for a Classification of Periodontal Diseases and Conditions, American Academy of Periodontology) (Experimental Factor Ontology, EFO_0000649)
Link: https://www.disgenet.org/browser/0/1/0/C1719494
